Organism: Homo sapiens
Source: TFLink, small- and large-scale evidence

Targets (540):
ABCB1, ACAA2, ADSL, AGBL5, AGL, AGR2, AHR, AK2, AKAP9, AKIRIN2, ALDH1A2, ALG1, ALG9, ALKBH1, ANKRD17, ANP32B, APOL2, ARID4A, ARMH4, ARRDC3, ARSK, ASPM, ATF7, ATF7-NPFF, ATG12,
ATG14, ATP10B, ATP5F1B, ATP5MC3, ATP6V1D, AXDND1, BBS4, BCAR3, BHLHE41, BLOC1S6, BMP4, BOD1, BRAF, BTAF1, C11orf71, C16orf95, C1orf74, C3orf49, C4orf36, C5orf15, CAAP1, CABLES1, CALU, CAPN7, CAPRIN2,
CAPZA1, CASP8, CBFB, CBY1, CCDC107, CCDC163, CCDC47, CCDC90B, CCNB1IP1, CCNG1, CCNH, CCNL1, CCT6A, CD164, CD274, CDC14A, CDC50A, CDKN1B, CDS2, CDV3, CENATAC, CENPN, CENPP, CENPW, CEP120,
CEP57L1, CEP63, CFDP1, CHAMP1, CHMP4C, CHRNB1, CKAP2, CKLF, CKLF-CMTM1, CKS1B, CLASP1, CLCN3, CLDN4, CLDND1, CLIP1, CLNS1A, CLTC, CMSS1, CNOT2, CNOT3, COL17A1, COMMD10, COMMD4, COX6B1, CPLANE2,
CRAT, CREBRF, CSDE1, CSNK1A1, CSNK1G1, CSNK1G3, CTDSPL, CTNND1, CUL2, CYP2R1, DBF4B, DCAF13, DCAF17, DCAKD, DDX21, DDX39B, DDX42, DDX60L, DHX8, DNAJB11, DNAJC2, DNAJC3, DNMBP, DPP9, DROSHA,
DTD2, DUSP16, DUSP28, DUSP6, DUT, EEF1A1, EEF1B2, EFCAB14, EGLN2, EHF, EID1, EIF2S1, EIF3H, EIF4A2, EIF4E, ELAC1, ELF1, ELOF1, ENO1, ERCC1, ERCC6, ERGIC2, ERH, ERI1, ERI2,
ERLIN1, ESF1, FAM114A2, FAM13A, FAM227A, FAM47E, FAM81A, FBF1, FBXO38, FBXW11, FCHO2, FER, FERMT1, FIP1L1, FKBP14, FOXN2, FZD1, G3BP2, GABPB1, GARS1, GATAD1, GCN1, GCNT3, GDF15, GDF9,
GFM2, GNAI3, GNG5, GOLGA5, GOLPH3L, GPATCH11, GRB2, GRPEL2, GSTA4, GTF3C2, GTF3C6, GULP1, H3-3A, H3C1, H4C1, HARS1, HAVCR2, HEATR1, HEATR5B, HEG1, HIBADH, HIGD2B, HILPDA, HINFP, HINT1,
HMBOX1, HNRNPAB, HNRNPH1, HNRNPH3, HNRNPU, HOMER1, HOXB6, HS2ST1, HSP90AB1, HSPD1, HYI, IDH3B, IK, IL20RA, IMMT, IMP4, INCENP, INTS12, INTS9, IPO7, IRF2BP2, ISCU, ITGA6, ITM2B, IWS1,
JMJD1C, JUP, KBTBD2, KCTD20, KDM1A, KDM2A, KDM4B, KDM4C, KIAA0586, KIAA1191, KIF16B, KLF5, KLHL27, KRIT1, KRR1, KTI12, LARP7, LARS1, LDLR, LIMA1, LMAN2, LMAN2L, LMO7, LRBA, LRP10,
LRRC41, LSM5, LSM8, MAB21L3, MAD2L1, MAGOHB, MALSU1, MAN2A1, MAPK14, MARVELD2, MAST4, MATR3, MCCC1, MCCC2, MCTS1, MED16, MED7, METTL3, METTL8, MFAP3, MFN1, MFSD11, MLLT3, MMACHC, MMS22L,
MOCS2, MOSPD3, MRPL48, MRPL51, MRPS30, MRPS33, MRRF, MSANTD3, MSI2, MSL2, MUC13, MYO1E, NAA15, NAIF1, NAMPT, NARF, NAT10, NBAS, NBEAL1, NCAPD2, NCOA7, NDUFA2, NDUFAF5, NDUFAF7, NDUFB6,
NDUFC1, NDUFS1, NEDD4L, NEK9, NFATC3, NFIA, NFKB1, NFKBIZ, NFU1, NIPBL, NLN, NOL6, NOL8, NPTN, NRBF2, NRL, NSA2, NSMCE3, NUB1, NUDT3, NUFIP2, NUP35, ODC1, OPA3, ORMDL1,
OSBP, OTUD4, PAIP2, PANK3, PCNP, PEX2, PFAS, PGBD3, PIGB, PIN4, PITX1, PJA2, PLAC8, PLEKHA8, PLPP1, PLS1, PMS1, POC1B, POLDIP3, POLE3, POLH, POLR2A, POM121, POU2F1, PPFIBP2,
PPIA, PPIB, PPIH, PPM1D, PPM1J, PPP1CB, PPP1R12B, PPP2R2A, PPP4R3B, PRELID2, PREPL, PRKAR1A, PRRG4, PSMC2, PSPH, PTEN, PTGES3, PTPA, PURB, PWP1, PWWP2A, R3HDM1, RAB14, RAB27A, RAB33B,
RABGGTB, RACK1, RANBP10, RANBP2, RASGRF2, RBBP4, RBM19, RBM7, RCC2, REEP3, REXO5, RHOV, RIMKLB, RIMOC1, RNASE11, RPL21, RPL22L1, RPL31, RPL37, RPL37A, RPL4, RPRD2, RPS13, RPS15A, RPS27L,
RPS6, RRP12, SAMTOR, SART3, SASS6, SATB2, SCLT1, SEC23B, SEC31A, SECISBP2, SENP2, SERPINB5, SESN1, SETD9, SF1, SGTB, SH3RF2, SHC1, SHC4, SKAP2, SKIC3, SLC25A25, SLC35D4, SLC35G1, SLC38A11,
SLC38A6, SLC39A9, SLC3A2, SLC4A1AP, SLC50A1, SMAD5, SMC2, SMTN, SNAP23, SNAPC5, SNRPE, SP110, SPATA1, SPINK13, SPINK5, SPPL2A, SRI, SRP14, SRP54, SRP72, SSBP1, ST7L, STIM2, STK40, STRIP1,
SUB1, SUPT7L, TADA1, TAF15, TBC1D19, TBCCD1, TBXAS1, TERT, TEX9, TFB1M, THAP2, THAP9, TIAL1, TIMM9, TIMMDC1, TK2, TMEM126A, TMEM141, TMEM237, TMEM259, TMEM62, TMEM68, TMF1, TMX3, TNPO1,
TNRC6B, TOMM20, TPT1, TRABD2A, TRAF3IP2, TRAF7, TRAPPC6B, TRIM37, TRMT13, TSLIG1, TSNAXIP1, TTC19, TTI2, UACA, UBC, UBE2D3, UBR4, UEVLD, UFC1, UMPS, UNK, UQCRH, UQCRQ, USO1, USP3,
USP53, USP54, USP8, UTP20, UTP25, VAC14, VMA22, VPS41, VWA8, WBP11, WDR20, WDR55, WDR89, WEE1, XPO5, YAE1, YARS2, YEATS4, YJU2, YTHDF2, ZBED3, ZBTB37, ZBTB4, ZFC3H1, ZFP1,
ZGRF1, ZKSCAN3, ZNF217, ZNF239, ZNF25, ZNF354B, ZNF425, ZNF627, ZNF747, ZNF775, ZNF778, ZNFX1, ZRANB3, ZSCAN5A, ZWILCH

Transcription factor: MXD1 (MAX dimerization protein 1)
